Premature glabellar skin wrinkling
Homo sapiens, Human Phenotype Ontology gene annotations

The presence in the skin of the glabellar region of an increased degree of wrinkling (irregular folds and indentations) of the skin as compared with age-related norms.

Identifier: HP:6000744
Parent terms: is a Abnormality of the glabella; is a Premature skin wrinkling

Genes with this phenotype in their diseases (1):
- CDH11 (cadherin 11): Elsahy-Waters syndrome (OMIM:211380, 2/2)
